Organism: Mus musculus
Source: MSigDB 2026.2.Mm, GO biological process

Members (322):
Abca12, Abi3, Acsl3, Actb, Actn2, Actr3, Adcy6, Adipoq, Ager, Agr2, Akap5, Akt1, Akt2, Aldh7a1, Amn, Ank1, Ank2, Ank3, Anxa2, Ap2m1, Ap3b1, Appl1, Ar, Arf6, Arfrp1,
Arhgap44, Arhgef16, Arl6, Arl6ip5, Atp1b1, Atp1b3, Atp2b4, Atp2c1, Atp2c2, Atp6ap1, Bag4, Bbs1, Bbs2, Bcl2l1, Bloc1s6, Blzf1, Bsg, C2cd5, Cacnb2, Cacnb3, Camk2a, Camk2b, Camk2d, Camk2g, Cask,
Cav3, Ccdc88a, Cd36, Cd81, Cdh1, Cdk5, Cib1, Clip3, Cln3, Cltc, Cnpy4, Cnst, Commd1, Crb3, Crhbp, Csk, Csnk2a1, Csrp3, Dab2, Dchs1, Dennd4c, Dlg1, Dpp10, Dpp6, Dsg1a,
Dsg1b, Dsg1c, Duoxa1, Duoxa2, Efr3a, Efr3b, Egfr, Ehd1, Ehd2, Ehd3, Ehd4, Emp2, Epb41l3, Epha2, Epha3, Ephb1, Ephb2, Epm2a, Errfi1, Exoc5, Ezr, F11r, Fcer1g, Fcho2, Fgf13,
Flna, Flot1, Flot2, Frmd8, Fyb1, Fyb2, Gak, Gas6, Gga1, Gga2, Gga3, Golga4, Golga7, Golph3, Golph3l, Gper1, Gpr158, Gpr179, Grip1, Grip2, Gripap1, Hectd1, Hsp90b1, Hycc1, Hycc2,
Ift20, Ikbkb, Inpp5k, Ins1, Ins2, Itga3, Itgb1, Itgb1bp1, Jup, Kat2a, Kcnb1, Kcnb2, Kcnip3, Kcnip4, Kcnj11, Kif13a, Kif5b, Krt18, Lama5, Large1, Ldlrap1, Lgals3, Lpar1, Lrp1, Lrp6,
Lrrc15, Lrrc7, Lyn, Lypd1, Lypla1, Lyplal1, Macf1, Map7, Mesd, Mest, Mfsd8, Mmp14, Mrap, Mrap2, Myo1f, Myo5a, Myo5b, Nfasc, Ngdn, Nherf1, Nherf2, Nherf4, Nhlrc1, Nkd2, Nrxn1,
Nsf, Nsg1, Numb, Optn, P2ry1, Pacs1, Pacs2, Pacsin1, Palm, Pals1, Pdpk1, Pdzk1, Pgap2, Pgrmc1, Phaf1, Picalm, Pid1, Pigw, Pik3r1, Pik3r2, Pip5k1a, Pkdcc, Pkp1, Pkp2, Pkp3,
Plekhf1, Pls1, Ppfia1, Ppil2, Ppp1r9b, Ppp2r5a, Pram1, Prepl, Prkaa1, Prkaca, Prkci, Prkcz, Prkg2, Prnp, Prph2, Ptch1, Ptpn9, Rab10, Rab11a, Rab11fip2, Rab11fip3, Rab13, Rab26, Rab31, Rab34,
Rab7, Rab8a, Rac1, Rack1, Ramp1, Ramp2, Ramp3, Rangrf, Rap1a, Rdx, Rer1, Rhbdf2, Rhog, Rhoq, Rilpl1, Rilpl2, Rock1, Rock2, S100a10, Scarb2, Scn3b, Sco1, Scp2, Scrib, Sesn2,
Sfn, Sirt6, Skap1, Slc4a1, Slmap, Smurf1, Snap23, Snx27, Sorbs1, Sorl1, Sptbn1, Sptbn4, Sqstm1, Stac, Stac2, Stac3, Stx11, Stx3, Stx4a, Stx7, Stx8, Stxbp1, Sys1, Sytl2, Tesc,
Tgfb1, Tm9sf5, Tmbim1, Tmed2, Tmem150a, Tmem59, Tmem88, Tnf, Tnfrsf1a, Tpbg, Trarg1, Trem2, Tspan14, Tspan15, Tspan33, Tspan5, Ttc7, Ttc7b, Ttc8, Vamp2, Vamp3, Vamp4, Vamp5, Vamp8, Vil1,
Vps35, Vps4a, Vti1b, Washc1, Wdr24, Wdr44, Wdr59, Wdr72, Wnk1, Wnk3, Wnk4, Wnt3a, Ypel4, Zdhhc2, Zdhhc22, Zdhhc23, Zdhhc3, Zdhhc4, Zdhhc5, Zdhhc7, Zdhhc8, Zfyve27

Set: GOBP_PROTEIN_LOCALIZATION_TO_PLASMA_MEMBRANE
protein localization to plasma membrane
Exact source: GO:0072659
